Halichoerus grypus: curated Gene Ontology annotations
Source: UniProt-GOA
Evidence codes: ISS sequence or structural similarity

cytoplasm (cellular component, GO:0005737)
- CRYAA (Alpha-crystallin A chain): located in, ISS
- SRY (Sex-determining region Y protein): located in, ISS

extracellular region (cellular component, GO:0005576)
- LEP (Leptin): located in, ISS

mitochondrial inner membrane (cellular component, GO:0005743)
- MT-CO1 (Cytochrome c oxidase subunit 1): located in, ISS
- MT-CYB (Cytochrome b): located in, ISS
- MT-ND3 (NADH-ubiquinone oxidoreductase chain 3): located in, ISS
- MT-CO3 (Cytochrome c oxidase subunit 3): located in, ISS
- MT-ND2 (NADH-ubiquinone oxidoreductase chain 2): located in, ISS
- MT-ND1 (NADH-ubiquinone oxidoreductase chain 1): located in, ISS
- MT-ND6 (NADH-ubiquinone oxidoreductase chain 6): located in, ISS
- MT-CO2 (Cytochrome c oxidase subunit 2): located in, ISS
- MT-ND4L (NADH-ubiquinone oxidoreductase chain 4L): located in, ISS
- MT-ND4 (NADH-ubiquinone oxidoreductase chain 4): located in, ISS
- MT-ND5 (NADH-ubiquinone oxidoreductase chain 5): located in, ISS

nuclear speck (cellular component, GO:0016607)
- SRY: located in, ISS

nucleus (cellular component, GO:0005634)
- CRYAA: located in, ISS
- SRY: located in, ISS

proton-transporting ATP synthase complex (cellular component, GO:0045259)
- MT-ATP8 (ATP synthase F(0) complex subunit 8): part of, ISS
- MT-ATP6 (ATP synthase F(0) complex subunit a): part of, ISS

respiratory chain complex I (cellular component, GO:0045271)
- MT-ND4L: part of, ISS

respiratory chain complex IV (cellular component, GO:0045277)
- MT-CO1: part of, ISS
- MT-CO3: part of, ISS
- MT-CO2: part of, ISS

sarcoplasm (cellular component, GO:0016528)
- MB (Myoglobin): located in, ISS

NADH dehydrogenase (ubiquinone) activity (molecular function, GO:0008137)
- MT-ND3: enables, ISS
- MT-ND2: enables, ISS
- MT-ND1: enables, ISS
- MT-ND6: enables, ISS
- MT-ND4L: enables, ISS
- MT-ND4: enables, ISS
- MT-ND5: enables, ISS

cytochrome-c oxidase activity (molecular function, GO:0004129)
- MT-CO1: enables, ISS; contributes to, ISS
- MT-CO3: enables, ISS
- MT-CO2: enables, ISS; contributes to, ISS

nitrite reductase activity (molecular function, GO:0098809)
- MB: enables, ISS

oxygen carrier activity (molecular function, GO:0005344)
- MB: enables, ISS

peroxidase activity (molecular function, GO:0004601)
- MB: enables, ISS

proton channel activity (molecular function, GO:0015252)
- MT-ATP6: enables, ISS

T cell differentiation (biological process, GO:0030217)
- LEP: involved in, ISS

activation of protein kinase C activity (biological process, GO:1990051)
- LEP: involved in, ISS

bone growth (biological process, GO:0098868)
- LEP: involved in, ISS

cellular response to leptin stimulus (biological process, GO:0044320)
- LEP: involved in, ISS

intestinal absorption (biological process, GO:0050892)
- LEP: involved in, ISS

leptin-mediated signaling pathway (biological process, GO:0033210)
- LEP: involved in, ISS

mitochondrial electron transport, NADH to ubiquinone (biological process, GO:0006120)
- MT-ND3: involved in, ISS
- MT-ND2: involved in, ISS
- MT-ND1: involved in, ISS
- MT-ND6: involved in, ISS
- MT-ND4: involved in, ISS
- MT-ND5: involved in, ISS

mitochondrial respiratory chain complex I assembly (biological process, GO:0032981)
- MT-ND2: involved in, ISS
- MT-ND1: involved in, ISS
- MT-ND6: involved in, ISS
- MT-ND4: involved in, ISS
- MT-ND5: involved in, ISS

negative regulation of D-glucose import across plasma membrane (biological process, GO:0046325)
- LEP: involved in, ISS

negative regulation of appetite by leptin-mediated signaling pathway (biological process, GO:0038108)
- LEP: involved in, ISS

negative regulation of autophagy (biological process, GO:0010507)
- LEP: involved in, ISS

phagocytosis (biological process, GO:0006909)
- LEP: involved in, ISS

positive regulation of MAPK cascade (biological process, GO:0043410)
- LEP: involved in, ISS

positive regulation of T cell proliferation (biological process, GO:0042102)
- LEP: involved in, ISS

positive regulation of TOR signaling (biological process, GO:0032008)
- LEP: involved in, ISS

positive regulation of interleukin-12 production (biological process, GO:0032735)
- LEP: involved in, ISS

positive regulation of interleukin-6 production (biological process, GO:0032755)
- LEP: involved in, ISS

positive regulation of interleukin-8 production (biological process, GO:0032757)
- LEP: involved in, ISS

positive regulation of p38MAPK cascade (biological process, GO:1900745)
- LEP: involved in, ISS

positive regulation of phosphatidylinositol 3-kinase/protein kinase B signal transduction (biological process, GO:0051897)
- LEP: involved in, ISS

positive regulation of receptor signaling pathway via JAK-STAT (biological process, GO:0046427)
- LEP: involved in, ISS

positive regulation of tumor necrosis factor production (biological process, GO:0032760)
- LEP: involved in, ISS

prostaglandin secretion (biological process, GO:0032310)
- LEP: involved in, ISS

proton motive force-driven ATP synthesis (biological process, GO:0015986)
- MT-ATP6: involved in, ISS

proton transmembrane transport (biological process, GO:1902600)
- MT-ATP6: involved in, ISS

regulation of angiogenesis (biological process, GO:0045765)
- LEP: involved in, ISS

regulation of bone remodeling (biological process, GO:0046850)
- LEP: involved in, ISS

regulation of brown fat cell differentiation (biological process, GO:0090335)
- LEP: involved in, ISS

regulation of cell cycle (biological process, GO:0051726)
- LEP: involved in, ISS

regulation of cytokine production involved in inflammatory response (biological process, GO:1900015)
- LEP: involved in, ISS

regulation of endothelial cell proliferation (biological process, GO:0001936)
- LEP: involved in, ISS

regulation of natural killer cell activation (biological process, GO:0032814)
- LEP: involved in, ISS

regulation of natural killer cell mediated cytotoxicity (biological process, GO:0042269)
- LEP: involved in, ISS

regulation of natural killer cell proliferation (biological process, GO:0032817)
- LEP: involved in, ISS

regulation of nitric-oxide synthase activity (biological process, GO:0050999)
- LEP: involved in, ISS

removal of superoxide radicals (biological process, GO:0019430)
- MB: involved in, ISS

respiratory chain complex IV assembly (biological process, GO:0008535)
- MT-CO3: involved in, ISS

sexual reproduction (biological process, GO:0019953)
- LEP: involved in, ISS
